Organism: Pseudomonas aeruginosa PAO1
Source: Gene Ontology annotations
Aspect: molecular function
Evidence codes: IDA direct assay

Genes annotated directly (1):
- plcH (hemolytic phospholipase C): enables, IDA PMID:12799377

GO term: sphingomyelin synthase activity
Catalysis of the reaction: 1,2-diacyl-sn-glycero-3-phosphocholine + ceramide = 1,2-diacyl-sn-glycerol + sphingomyelin.
Identifier: GO:0033188
Parent terms: is a phosphotransferase activity, for other substituted phosphate groups
